Gene set: KU-19-19
Species: Homo sapiens
Database: Harmonizome dataset GDSC Cell Line Gene Expression Profiles
Description: disease: carcinoma, transitional cell (Cell Line Ontology, CLO_0007123)
Set type: cell line
Association: gene-cell line associations by differential expression of gene across cell lines
Measurement: gene expression by microarray

High expression (142):
- MAGEF1 (MAGE family member F1)
- TMPRSS15 (transmembrane serine protease 15)
- MS4A12 (membrane spanning 4-domains A12)
- POLD4 (DNA polymerase delta 4, accessory subunit)
- KRT37 (keratin 37)
- SARS1 (seryl-tRNA synthetase 1)
- ANXA10 (annexin A10)
- SHANK2 (SH3 and multiple ankyrin repeat domains 2)
- PSMA5 (proteasome 20S subunit alpha 5)
- DRAP1 (DR1 associated protein 1)
- CHMP3 (charged multivesicular body protein 3)
- SERPIND1 (serpin family D member 1)
- ERCC1 (ERCC excision repair 1, endonuclease non-catalytic subunit)
- TNFRSF10D (TNF receptor superfamily member 10d)
- PPP6R3 (protein phosphatase 6 regulatory subunit 3)
- LAMTOR5 (late endosomal/lysosomal adaptor, MAPK and MTOR activator 5)
- PLEC (plectin)
- CAPZA1 (capping actin protein of muscle Z-line subunit alpha 1)
- WDR77 (WD repeat domain 77)
- STXBP3 (syntaxin binding protein 3)
- LOC647070
- GNAI3 (G protein subunit alpha i3)
- USP10 (ubiquitin specific peptidase 10)
- ATP5PB (ATP synthase peripheral stalk-membrane subunit b)
- USP39 (ubiquitin specific peptidase 39)
- QRICH1 (glutamine rich 1)
- ITGA2 (integrin subunit alpha 2)
- PPP1CA (protein phosphatase 1 catalytic subunit alpha)
- LAMC2 (laminin subunit gamma 2)
- BCL10 (BCL10 immune signaling adaptor)
- DPP3 (dipeptidyl peptidase 3)
- LIMA1 (LIM domain and actin binding 1)
- ANXA2P3 (annexin A2 pseudogene 3)
- BCAS2 (BCAS2 pre-mRNA processing factor)
- ALOX12 (arachidonate 12-lipoxygenase, 12S type)
- SLC16A1 (solute carrier family 16 member 1)
- HPCAL4 (hippocalcin like 4)
- PADI3 (peptidyl arginine deiminase 3)
- ANXA2P2 (annexin A2 pseudogene 2)
- ATF6 (activating transcription factor 6)
- NRAS (NRAS proto-oncogene, GTPase)
- TAF13 (TATA-box binding protein associated factor 13)
- CDK2AP2 (cyclin dependent kinase 2 associated protein 2)
- CSDE1 (cold shock domain containing E1)
- PXN (paxillin)
- STK4 (serine/threonine kinase 4)
- CIDEA (cell death inducing DFFA like effector a)
- GKN1 (gastrokine 1)
- COPZ1 (coat protein complex I subunit zeta 1)
- SLC12A4 (solute carrier family 12 member 4)
- ELK3 (ETS transcription factor ELK3)
- TMBIM6 (transmembrane BAX inhibitor motif containing 6)
- EIF2S2 (eukaryotic translation initiation factor 2 subunit beta)
- FADD (Fas associated via death domain)
- NT5E (5'-nucleotidase ecto)
- CLCF1 (cardiotrophin like cytokine factor 1)
- ECM2 (extracellular matrix protein 2)
- IAPP (islet amyloid polypeptide)
- OAZ2 (ornithine decarboxylase antizyme 2)
- MRPS10 (mitochondrial ribosomal protein S10)
- DRP2 (dystrophin related protein 2)
- CSF3 (colony stimulating factor 3)
- F11 (coagulation factor XI)
- RHBDL1 (rhomboid like 1)
- ANKRD11 (ankyrin repeat domain 11)
- SERPINB2 (serpin family B member 2)
- COL8A2 (collagen type VIII alpha 2 chain)
- DUSP11 (dual specificity phosphatase 11)
- BBS1 (Bardet-Biedl syndrome 1)
- ALOXE3 (arachidonate epidermal lipoxygenase 3)
- RAB22A (RAB22A, member RAS oncogene family)
- CLCC1 (chloride channel CLIC like 1)
- CTTN (cortactin)
- PTHLH (parathyroid hormone like hormone)
- GLTP (glycolipid transfer protein)
- DNAJC4 (DnaJ heat shock protein family (Hsp40) member C4)
- MED24 (mediator complex subunit 24)
- PTAFR (platelet activating factor receptor)
- PANX1 (pannexin 1)
- RHOA (ras homolog family member A)
- TPD52L2 (TPD52 like 2)
- MAN1A2 (mannosidase alpha class 1A member 2)
- KCNK7 (potassium two pore domain channel subfamily K member 7)
- KIR2DS3 (killer cell immunoglobulin like receptor, two Ig domains and short cytoplasmic tail 3)
- RYK (receptor like tyrosine kinase)
- MMP1 (matrix metallopeptidase 1)
- SLC24A1 (solute carrier family 24 member 1)
- ACY1 (aminoacylase 1)
- CHM (CHM Rab escort protein)
- ALOX12B (arachidonate 12-lipoxygenase, 12R type)
- CNN2 (calponin 2)
- TM7SF3 (transmembrane 7 superfamily member 3)
- DYNLRB1 (dynein light chain roadblock-type 1)
- MRPL11 (mitochondrial ribosomal protein L11)
- IMMT (inner membrane mitochondrial protein)
- TRAF3 (TNF receptor associated factor 3)
- KRT15 (keratin 15)
- BRMS1 (BRMS1 transcriptional repressor and anoikis regulator)
- BNIP1 (BCL2 interacting protein 1)
- PRMT5 (protein arginine methyltransferase 5)
- GPN3 (GPN-loop GTPase 3)
- IL21 (interleukin 21)
- EFHD2 (EF-hand domain family member D2)
- AZI2 (5-azacytidine induced 2)
- TPBG (trophoblast glycoprotein)
- SNAP23 (synaptosome associated protein 23)
- MBTPS1 (membrane bound transcription factor peptidase, site 1)
- CD59 (CD59 molecule (CD59 blood group))
- NIP7 (nucleolar pre-rRNA processing protein NIP7)
- NCSTN (nicastrin)
- ZNF281 (zinc finger protein 281)
- PI4K2A (phosphatidylinositol 4-kinase type 2 alpha)
- FBXO22 (F-box protein 22)
- BTBD7 (BTB domain containing 7)
- SLC2A9 (solute carrier family 2 member 9)
- CDC37 (cell division cycle 37, HSP90 cochaperone)
- LRIG2 (leucine rich repeats and immunoglobulin like domains 2)
- MCFD2 (multiple coagulation factor deficiency 2, ER cargo receptor complex subunit)
- ULBP1 (UL16 binding protein 1)
- RAP1A (RAP1A, member of RAS oncogene family)
- ARPC1A (actin related protein 2/3 complex subunit 1A)
- ARIH2 (ariadne RBR E3 ubiquitin protein ligase 2)
- MAST4 (microtubule associated serine/threonine kinase family member 4)
- MAP1LC3B (microtubule associated protein 1 light chain 3 beta)
- PLTP (phospholipid transfer protein)
- CCR10 (C-C motif chemokine receptor 10)
- DYNC2I1 (dynein 2 intermediate chain 1)
- MORC3 (MORC family CW-type zinc finger 3)
- ASB1 (ankyrin repeat and SOCS box containing 1)
- BSG (basigin (Ok blood group))
- ODAD2 (outer dynein arm docking complex subunit 2)
- COL17A1 (collagen type XVII alpha 1 chain)
- CHMP2B (charged multivesicular body protein 2B)
- TMEM40 (transmembrane protein 40)
- PEX3 (peroxisomal biogenesis factor 3)
- VIP (vasoactive intestinal peptide)
- DALRD3 (DALR anticodon binding domain containing 3)
- SF3B2 (splicing factor 3b subunit 2)
- MTMR12 (myotubularin related protein 12)
- PSAT1 (phosphoserine aminotransferase 1)
- SRSF6 (serine and arginine rich splicing factor 6)
- HSD17B1 (hydroxysteroid 17-beta dehydrogenase 1)

Low expression (180):
PLOD1, ALOX5, NR1H3, SNUPN, ARL2BP, SLC35A1, NRG2, THTPA, ZNF177, GGA3, CKAP5, ZNF443, KHDC4, KLHL24, HMGCS2, NPHS2, NUP160, CDC25B, IFRD1, UGT2B4, QARS, FNBP4, POU3F3, TIGD6, FABP7,
ADH1A, HTR1E, MADD, SLC16A2, THAP3, FCN1, HNF1B, NUMA1, MAP3K8, IL4, PHKA2, CUEDC2, TYROBP, DPYSL2, ATF2, HDAC7, AKR1D1, ULK2, CENPB, ODAM, SAP30L, HUWE1, MOSPD2, PPP2R1B, CRIPT,
SNRNP200, SOD2, TNFRSF4, H1-10, IFNA8, ECSIT, CHRNA1, HKDC1, DVL3, NR4A2, WNT10B, ANGPTL3, CIZ1, XRCC3, SAP30, MPL, RXRB, SST, IRF9, CNTN6, MADCAM1, AVL9, SCMH1, FOXH1, SCUBE3,
LINC00652, EIF2B5, NMUR1, EPHA7, ZBTB44, CDH22, CD209, PCSK2, PLA2G2F, TGM5, VTCN1, ACVR2B, ADAM7, NSD3, CRNN, ZBTB7C, CNNM3, CBX8, KIAA0319L, TACR1, IL37, NDUFS3, VGLL4, KBTBD2, CORT,
TSPYL2, OPRD1, GEMIN8, SLC27A3, RGS7, CHGB, GYPA, MS4A4A, PCF11, IPO13, ING1, TRIM17, ZNF44, FAIM2, KLHL28, RHOT1, ZNF202, FOXF1, COA3, CIAO1, LMTK2, TMEM80, SGF29, ADRB3, TLX2,
ROS1, PLCXD1, CLDN14, KRT24, PCDHB13, KLRG1, CCL13, ATP5F1C, ATP5MG, KRT35, KIR2DS2, MRPL2, TTC17, LOC157562, STARD7, DDX43, MSH4, PRDM5, VDAC3, CSH2, DNAJC16, B3GALT1, FAM215A, NDUFB11, CEACAM3,
FASTKD1, SLC27A6, CDK16, SSX5, NDE1, TEK, CLEC10A, TTLL3, SACK1E, LIG3, TMLHE, TOX3, DUSP8, VCAM1, RABGEF1, DDHD2, PDE4B, SLITRK5, MOAP1, SSRP1, CDADC1, PPME1, MAP4K1, ZMAT4, ZCCHC8,
ADGRE2, MED13, VPS72, GAB2, RAPGEF2
